Phenotype: Loose anagen hair
Organism: Homo sapiens
Source: Human Phenotype Ontology gene annotations
Identifier: HP:0040169
Parent terms: is a Abnormality of hair growth

Genes with this phenotype in their diseases (2):
- SHOC2 (SHOC2 leucine rich repeat scaffold protein): Noonan syndrome-like disorder with loose anagen hair 1 (OMIM:607721, 22/22)
- PPP1CB (protein phosphatase 1 catalytic subunit beta): Noonan syndrome-like disorder with loose anagen hair 2 (OMIM:617506)
